# generalized epilepsy with febrile seizures plus 2

Organism: Danio rerio
Source: Alliance of Genome Resources disease annotations
Evidence codes: IEA electronic annotation

A generalized epilepsy with febrile seizures plus that has material basis in heterozygous mutation in SCN1A on chromosome 2q24.3.

Associated genes (8):
- scn8aa (sodium channel, voltage gated, type VIII, alpha subunit a): implicated via orthology, IEA based on para (Dme)
- scn1laa (sodium channel, voltage-gated, type I-like, alpha): implicated via orthology, IEA based on SCN1A (Hsa), para (Dme)
- scn4aa (sodium channel, voltage-gated, type IV, alpha, a): implicated via orthology, IEA based on para (Dme)
- scn4ab (sodium channel, voltage-gated, type IV, alpha, b): implicated via orthology, IEA based on para (Dme)
- scn12aa (sodium channel, voltage gated, type XII, alpha a): implicated via orthology, IEA based on para (Dme)
- scn5lab (sodium channel, voltage gated, type V-like, alpha b): implicated via orthology, IEA based on para (Dme)
- scn8ab (sodium channel, voltage gated, type VIII, alpha subunit b): implicated via orthology, IEA based on para (Dme)
- scn1lab (sodium channel, voltage-gated, type I like, alpha b): implicated via orthology, IEA based on SCN1A (Hsa), para (Dme)

Identifier: DOID:0111294
Synonyms: GEFS+2; GEFS+, type 2; GEFSP2; generalised epilepsy with febrile seizures plus 2; generalised epilepsy with febrile seizures plus type 2; generalized epilepsy with febrile seizures plus, type 2
Parent terms: is a generalized epilepsy with febrile seizures plus
